MEG01
Homo sapiens, Harmonizome dataset CCLE Cell Line Gene Mutation Profiles

Set type: cell line
Association: gene-cell line associations by mutation of gene in cell line
Measurement: gene mutation by hybrid capture sequencing

Genes (94):
EIF2AK4 RAD50 MN1 NCAM1 TP63 NPM1 MLLT3 VEGFC FOXP1 NRK NSD3 ITPR2 CTBP2 DACH1 TACC3 ETV1 ITGAV BRD2 ADAM28 AKAP12 RIOK1 PAX3 CREB3L2 NPR1 OBSCN
GSK3B CARD10 PIK3C2A AKAP6 SMARCA4 PMS1 DDX6 PDE4DIP MAF MAP2K1 PPARG BCL11B AURKC CNTN6 HEPH PGR REL EDN1 FLT1 ILK GLI1 STK31 TP53 KLK7 GCNT2
RIPK1 GUCY2C AAK1 CXCL12 TRPS1 SSU72 SLC45A3 GRIA3 ADAMTSL3 TTN LATS2 ITGB4 NR1H2 FN1 CACNB2 F8 ADGRG4 MAML3 UBR5 FLNC RPS6KL1 ALPK1 RIF1 SS18 FLNA
HIF1A ASPH TMEM123 BMI1 CDKL5 FLI1 PRKDC NEK4 KAT6B CEP43 CHRNA5 NEK3 FGFR3 CLTCL1 HDAC1 TENM1 ULK4 DGKB NFIA
